microRNA set: Radiation-Induced Bystander Effects
Species: Homo sapiens
Database: miEAA, TAM Function precursor

microRNAs (3):
- hsa-mir-663a
- hsa-mir-663b
- hsa-mir-21
